Disease: Charcot-Marie-Tooth disease dominant intermediate C
Species: Drosophila melanogaster
Database: Alliance of Genome Resources disease annotations
Description: A Charcot-Marie-Tooth disease intermediate type that has material basis in heterozygous mutation in the YARS gene on chromosome 1p35.
Identifier: DOID:0110199
Synonyms: autosomal dominant intermediate Charcot-Marie-Tooth disease type C; Charcot-Marie-Tooth neuropathy, dominant intermediate C; CMTDIC; DI-CMTC
Parent terms: is a Charcot-Marie-Tooth disease intermediate type; is a autosomal dominant disease
Evidence codes: IEA electronic annotation

Associated genes (2):
- GAL4: implicated, CEA (P{GawB}OK307|P{UAS-hYARS.E196K}unspecified) PMID:36890170
- TyrRS (Tyrosyl-tRNA synthetase): implicated via orthology, IEA based on YARS1 (Hsa), Yars1 (Mmu)
